GO term: polymyxin transmembrane transporter activity
Species: Escherichia coli K-12
Database: Gene Ontology annotations
Description: Enables the transfer of polymyxin, any of a group of related antibiotics produced by Bacillus polymyxa and active against most Gram-negative bacteria, from one side of a membrane to the other.
Identifier: GO:0042897
Parent terms: is a lipid transmembrane transporter activity
Aspect: molecular function
Evidence codes: EXP inferred from experiment

Genes annotated directly (2):
- macA (ABC-type tripartite efflux pump membrane fusion protein): enables, EXP PMID:29109272
- macB (ABC-type tripartite efflux pump ATP binding/membrane subunit): enables, EXP PMID:29109272
